GO term: haptoglobin binding
Species: Homo sapiens
Database: Gene Ontology annotations
Description: Binding to a haptoglobin, any alpha2 globulin of blood plasma that can combine with free oxyhemoglobin to form a stable complex.
Identifier: GO:0031720
Parent terms: is a protein binding
Aspect: molecular function
Evidence codes: IDA direct assay

Genes annotated directly (2):
- HBB (hemoglobin subunit beta): contributes to, IDA PMID:19740759
- HBA1 (hemoglobin subunit alpha 1): contributes to, IDA PMID:19740759
